Organism: Gallus gallus
Source: miEAA, miRBase Seed family mature

microRNAs (1):
gga-miR-6589-5p

microRNA set: GAUGGAG
